GO term: ursodeoxycholate 7-beta-dehydrogenase (NAD+) activity
Species: Homo sapiens
Database: Gene Ontology annotations
Description: Catalysis of the reaction: NAD+ + ursodeoxycholate = 7-oxolithocholate + H+ + NADH.
Identifier: GO:0106283
Parent terms: is a steroid dehydrogenase activity, acting on the CH-OH group of donors, NAD or NADP as acceptor
Aspect: molecular function
Evidence codes: IDA direct assay; IEA electronic annotation

Genes annotated directly (1):
- HSD17B10 (hydroxysteroid 17-beta dehydrogenase 10): enables, IDA PMID:12917011; IEA
